Organism: Mus musculus
Source: Gene Ontology annotations
Aspect: biological process
Evidence codes: IBA biological aspect of ancestor; IEA electronic annotation; IGI genetic interaction; IMP mutant phenotype; ISO sequence orthology; ISS sequence or structural similarity

Genes annotated directly (6):
- Il10 (interleukin 10): involved in, IEA; ISO
- Btk (Bruton agammaglobulinemia tyrosine kinase): involved in, IEA
- Themis2 (thymocyte selection associated family member 2): involved in, IMP PMID:24907343
- Tlr9 (toll-like receptor 9): acts upstream of or within, IGI with Tbc1d10c PMID:23109291
- Ppp2r3c (protein phosphatase 2, regulatory subunit B'', gamma): acts upstream of or within, IMP PMID:16129705 | involved in, IBA
- Cd19 (CD19 antigen): involved in, IEA; ISS; ISO

Further genes annotated to more specific terms (139):
Ada, Ahr, Akirin2, Aplf, Atad5, Atm, Atp11c, Bad, Bank1, Bcl2, Bcl6, Bmi1, Btla, Card11, Casp3, Cd22, Cd24a, Cd27, Cd28, Cd300a, Cd320, Cd38, Cd40, Cd40lg, Cd74,
Cd81, Cdkn1a, Cdkn2a, Chrnb2, Clcf1, Ctla4, Cyld, Ddrgk1, Ephb2, Exosc3, Exosc6, Fas, Fcgr2b, Flt3, Foxj1, Foxp3, Gpr183, Hmces, Hmgb3, Id2, Ifng, Ighd, Ighg2a, Ighm, Ikzf3,
Il13, Il2, Il21, Il27ra, Il2rg, Il4, Il4i1, Il5, Il6, Il7, Inpp5d, Irs2, Kmt5b, Kmt5c, Laptm5, Lilrb4a, Lyn, Mad2l2, Mef2c, Mif, Mir150, Mir181b-1, Mir181b-2, Mlh1, Mmp14,
Msh2, Mzb1, Nckap1l, Ndfip1, Nfam1, Nfatc2, Nod2, Nsd2, Pagr1a, Parp3, Pawr, Paxip1, Pcid2, Peli1, Pkn1, Pms2, Pnp, Prdm1, Prlr, Ptpn6, Ptprc, Rc3h1, Rif1, Samsn1, Sash3,
Sfrp1, Sh3kbp1, Shld1, Shld2, Shld3, Siglecg, Slamf8, Slc15a4, Slc39a10, Spi1, Stat5a, Stat5b, Stat6, Supt6, Syk, Tbc1d10c, Tbx21, Tcf3, Tfrc, Tgfb1, Ticam1, Tirap, Tlr4, Tnfaip3, Tnfrsf13b,
Tnfrsf13c, Tnfrsf21, Tnfrsf4, Tnfsf13, Tnfsf13b, Tnfsf4, Tnip2, Trp53bp1, Tyrobp, Vav3, Wnt3a, Xbp1, Zfp36l1, Zfp36l2

GO term: regulation of B cell activation
Any process that modulates the frequency, rate or extent of B cell activation.
Identifier: GO:0050864
Synonyms: regulation of B lymphocyte activation; regulation of B-cell activation; regulation of B-lymphocyte activation
Parent terms: is a regulation of lymphocyte activation
Regulates: regulates B cell activation
Child terms with annotated genes: regulation of B cell proliferation (72); regulation of isotype switching (41); regulation of B cell differentiation (38); negative regulation of B cell activation (35); positive regulation of B cell activation (94)
